Organism: Mus musculus
Source: miEAA, GO Annotations indirect mature

microRNAs (2):
- mmu-miR-129-5p
- mmu-miR-3064-3p

microRNA set: MutSalpha complex binding (GO:0032407)
